# Transport to the Golgi and subsequent modification

Organism: Homo sapiens
Source: Harmonizome dataset Reactome Pathways 2024
Set type: pathway
Association: protein-pathway associations from curated pathways
Measurement: association by literature curation

Genes (186):
LMAN2L, TRAPPC4, NAPB, CHST8, USO1, ARCN1, COG8, SCFD1, GOSR2, SEC24C, COPE, MCFD2, B4GALT5, TUBB4B, COG6, ARFGAP3, NAPG, DYNLL2, BET1L, STX5, DYNC1I2, TUBA8, CD59, TUBA1B, PPP6R1,
TRAPPC2L, SEC31A, TMED3, COPG2, CHST10, TUBB1, ARF5, KDELR2, ANK3, TRAPPC5, F5, ST8SIA3, COL7A1, TMED7, LHB, SPTB, GORASP1, FUT8, CAPZA3, SPTBN4, ANK1, TMED10, SEC22A, SAR1B, COG1,
SEC24A, SERPINA1, KDELR3, TUBB2B, MGAT4A, GBF1, MGAT2, TBC1D20, CD55, TUBB8B, TUBB3, TUBA3E, PPP6R3, COPZ2, DYNC1LI2, SEC22C, ARFGAP2, TUBB2A, GOSR1, YKT6, ARF4, GOLGA2, MGAT4C, CGA, TRAPPC10,
F8, SEC23IP, ST8SIA2, CNIH1, DYNC1H1, LMAN2, TUBA1C, TUBA3C, B4GALT2, TUBA4B, ACTR1A, ARF1, TUBAL3, CAPZA2, SPTA1, COPZ1, ST6GAL1, CTSZ, PREB, PPP6C, DYNC1I1, FOLR1, INS, RAB1B, KDELR1,
MAN2A1, RAB1A, SEC24D, ANKRD28, DCTN6, MGAT5, COG3, SEC16B, TRAPPC9, BET1, LMAN1, NAPA, B4GALT3, CNIH2, TMEM115, SEC22B, MIA3, SPTBN2, B4GALT4, GRIA1, SEC13, B4GALT1, SEC23A, AREG, B4GALT6,
CNIH3, ARF3, COG4, FUCA1, MGAT4B, TUBB6, TUBA1A, TRAPPC2, GOLGB1, COG5, LMAN1L, TRAPPC1, MANEA, SEC31B, COG2, ST8SIA6, TRAPPC3, COPA, TMED2, TUBB4A, STX17, TUBA4A, DYNC1LI1, SPTAN1, NSF,
COPB2, MIA2, MGAT1, COG7, CAPZA1, DCTN3, SPTBN1, TRAPPC6B, DCTN1, COPG1, CAPZB, COPB1, DCTN5, DYNLL1, ST3GAL4, MAN1C1, SPTBN5, MAN2A2, CTSC, CSNK1D, DCTN4, SEC16A, FUT3, MGAT3, ARFGAP1,
TMED9, MAN1A2, MAN1A1, ANK2, TFG, TUBB8, DCTN2, SEC24B, ACTR10, TRAPPC6A, TGFA

Link: https://reactome.org/PathwayBrowser/#/R-HSA-948021
